decreased protein level during cellular response to nitrosative stress
Schizosaccharomyces pombe, PomBase single-locus phenotype annotations

A cell phenotype observed in the vegetative growth phase of the life cycle in which the amount of protein measured in a cell during a cellular response to nitrosative stress is lower than normal. Total protein or a specific protein may be affected.

Identifier: FYPO:0003651
Synonyms: decreased protein level during cellular response to nitrosative stress during vegetative growth; reduced protein level during cellular response to nitrosative stress
Parent terms: is a decreased protein level during vegetative growth

Genes whose perturbation gives this phenotype (1):
- pap1 (DNA-binding transcription factor, oxidative stress-responsive Pap1/Caf3): pap1delta (deletion, reporter gene assay) PMID:19940942; pap1delta (deletion, reporter gene assay) PMID:22279963; pap1delta (deletion, reporter gene assay) PMID:15052323; 4 more
